PMC2151384__F2
Homo sapiens, Harmonizome dataset PFOCR Pathway Figure Associations 2023

CON and NR samples; black/white boxes denote genes not detected on the human genechip with baboon RNA generated probe (Pathway Figure Optical Character Recognition, )

Study: PMC2151384
Link: https://pfocr.wikipathways.org/figures/PMC2151384__F2.html
Set type: pathway

Genes (10):
HIF1A, INS, LEPR, MTOR, PDK1, RHEB, RICTOR, STAT3, TSC1, TSC2
